EPT1 (Saccharomyces cerevisiae): relations recorded in curated interaction databases

EPT1 interacts with ALG5 (BioGRID) [PMID 16093310]; ARF1 (IntAct/BioGRID) [PMID 18467557, 28183979]; ARF2 (IntAct) [PMID 28183979]; CPT1 (IntAct/BioGRID) [PMID 16093310, 18467557]; RTN1 (IntAct) [PMID 28183979]; SEC62 (IntAct/BioGRID) [PMID 18719252]; SSA1 (IntAct) [PMID 19536198]; SSA2 (IntAct) [PMID 19536198].